Gene list: SHPK
Species: Homo sapiens
Database: Harmonizome dataset Pathway Commons Protein-Protein Interactions
Description: sedoheptulokinase. The protein encoded by this gene has weak homology to several carbohydrate kinases, a class of proteins involved in the phosphorylation of sugars as they enter a cell, inhibiting return across the cell membrane. Sequence variation between this novel gene and known carbohydrate kinases suggests the possibility of a different substrate, cofactor or changes in kinetic properties distinguishing it from other carbohydrate kinases. The gene resides in a region commonly deleted in cystinosis patients, suggesting a role as a modifier for the cystinosis phenotype. The genomic region is also rich in Alu repetitive sequences, frequently involved in chromosomal rearrangements. [provided by RefSeq, Jul 2008] (NCBI Entrez Gene Database, 23729)
Link: http://www.ncbi.nlm.nih.gov/gene/23729
Set type: interacting protein
Association: protein-protein associations from low-throughput or high-throughput protein-protein interaction data
Measurement: association by data aggregation

Genes (5):
- MAX (MYC associated transcriptional regulator X)
- MDM2 (MDM2 proto-oncogene)
- MYC (MYC proto-oncogene, bHLH transcription factor)
- TAF1 (TATA-box binding protein associated factor 1)
- UBC (ubiquitin C)
